Organism: Saccharomyces cerevisiae S288C
Source: Saccharomyces Genome Database phenotype annotations (part 2 of 2)

Genes whose perturbation gives this phenotype, continued:
- GBP2: null, classical genetics, moderate resistance; sirolimus is rapamycin PMID:19684113; null, systematic mutation set, sirolimus is rapamycin PMID:21179023
- GUS1: overexpression, competitive growth, sirolimus is rapamycin PMID:16415861
- MEC3: null, systematic mutation set, sirolimus is rapamycin PMID:15883373
- YLL020C: null, systematic mutation set, sirolimus is rapamycin PMID:15883373
- PBI2: null, systematic mutation set, sirolimus is rapamycin PMID:15883373; null, classical genetics, sirolimus is rapamycin PMID:19494127
- VID22: overexpression, competitive growth, sirolimus is rapamycin PMID:16415861
- ZDS2: overexpression, competitive growth, sirolimus is rapamycin PMID:16415861
- RPL35B: null, classical genetics, sirolimus is rapamycin PMID:22000012
- GIP2 (Gip2p): unspecified, large-scale survey, sirolimus is rapamycin PMID:23416056
- PDR16: overexpression, competitive growth, sirolimus is rapamycin PMID:16415861
- PPM1: null, classical genetics, sirolimus is rapamycin PMID:11060018; null, systematic mutation set, sirolimus is rapamycin PMID:15883373
- CIT1: overexpression, competitive growth, sirolimus is rapamycin PMID:16415861; null, classical genetics, sirolimus is rapamycin PMID:19955083
- HIR1: null, classical genetics, slight resistance; sirolimus is rapamycin PMID:19684113
- TOR2: unspecified, classical genetics, sirolimus is rapamycin PMID:1715094; unspecified, large-scale survey, sirolimus is rapamycin PMID:23416056
- RAS2: null, classical genetics, slight resistance; sirolimus is rapamycin PMID:19684113
- YLL037W: unspecified, large-scale survey, sirolimus is rapamycin PMID:23416056
- RIM101: overexpression, competitive growth, sirolimus is rapamycin PMID:16415861
- MDM30: null, systematic mutation set, sirolimus is rapamycin PMID:15883373
- AAG1: overexpression, classical genetics, increased resistance to rapamycin relative to wt PMID:38713053
- NTA1: null, classical genetics, slight resistance; sirolimus is rapamycin PMID:19684113
- IST1: null, classical genetics, slight resistance; sirolimus is rapamycin PMID:19684113
- SLA1: null, systematic mutation set, sirolimus is rapamycin PMID:21179023
- ATG2: null, classical genetics, sirolimus is rapamycin PMID:23668784
- MAY24: overexpression, competitive growth, sirolimus is rapamycin PMID:16415861
- MAC1: null, homozygous diploid, sirolimus is rapamycin PMID:20041210
- UME1: null, systematic mutation set, sirolimus is rapamycin PMID:15883373; null, systematic mutation set, sirolimus is rapamycin PMID:21179023
- ASP3-3: overexpression, competitive growth, sirolimus is rapamycin PMID:16415861
- APL5 (Apl5p): null, systematic mutation set, sirolimus is rapamycin PMID:15883373
- NPR1: null, systematic mutation set, sirolimus is rapamycin PMID:15883373; unspecified, large-scale survey, sirolimus is rapamycin PMID:23416056
- INP51 (phosphoinositide 5-phosphatase INP51): unspecified, large-scale survey, sirolimus is rapamycin PMID:23416056
- WRS1: overexpression, competitive growth, sirolimus is rapamycin PMID:16415861
- AGX1: overexpression, competitive growth, sirolimus is rapamycin PMID:16415861
- RPP2A: null, classical genetics, sirolimus is rapamycin PMID:19955083
- RTK1 (putative serine/threonine protein kinase RTK1): overexpression, competitive growth, sirolimus is rapamycin PMID:16415861
- YKL091C: overexpression, competitive growth, sirolimus is rapamycin PMID:16415861
- SUI2: dominant negative, classical genetics, sirolimus is rapamycin PMID:12654728
- PFK2: null, classical genetics, slight resistance; sirolimus is rapamycin PMID:19684113
- PMR1: null, systematic mutation set, sirolimus is rapamycin PMID:15883373; reduction of function, classical genetics, sirolimus is rapamycin PMID:17603109
- STP1: overexpression, classical genetics, sirolimus is rapamycin PMID:19494127
- NUP188: null, systematic mutation set, sirolimus is rapamycin PMID:15883373
- YLR257W: null, classical genetics, slight resistance; sirolimus is rapamycin PMID:19684113
- SEG1: null, classical genetics, slight resistance; sirolimus is rapamycin PMID:19684113
- IFA38: null, systematic mutation set, sirolimus is rapamycin PMID:21179023
- IXR1: null, systematic mutation set, sirolimus is rapamycin PMID:15883373
- HOS4: null, systematic mutation set, sirolimus is rapamycin PMID:21179023
- MTO1: unspecified, large-scale survey, sirolimus is rapamycin PMID:23416056
- MNR2: null, classical genetics, slight resistance; sirolimus is rapamycin PMID:19684113
- IMA4: overexpression, competitive growth, sirolimus is rapamycin PMID:16415861
- ACS2 (acetate--CoA ligase ACS2): overexpression, competitive growth, sirolimus is rapamycin PMID:16415861
- SRS2: null, systematic mutation set, sirolimus is rapamycin PMID:21179023
- SGF11: null, systematic mutation set, sirolimus is rapamycin PMID:21179023
- BAT1 (branched-chain-amino-acid transaminase BAT1): overexpression, competitive growth, sirolimus is rapamycin PMID:16415861
- PAL1 (Pal1p): null, classical genetics, slight resistance; sirolimus is rapamycin PMID:19684113
- DIG1: null, classical genetics, moderate resistance; sirolimus is rapamycin PMID:19684113
- GND1 (phosphogluconate dehydrogenase (decarboxylating) GND1): null, systematic mutation set, sirolimus is rapamycin PMID:15883373
- HCA4 (RNA-dependent ATPase HCA4): overexpression, competitive growth, sirolimus is rapamycin PMID:16415861
- FAR11: null, classical genetics, moderate resistance; sirolimus is rapamycin PMID:19684113
- APL6: null, systematic mutation set, sirolimus is rapamycin PMID:15883373
- BCK1: null, systematic mutation set, sirolimus is rapamycin PMID:15883373
- SPF1 (ion-transporting P-type ATPase SPF1): null, systematic mutation set, sirolimus is rapamycin PMID:15883373
- SEC14: overexpression, competitive growth, sirolimus is rapamycin PMID:16415861
- GSY2: overexpression, competitive growth, sirolimus is rapamycin PMID:16415861
- SNP1: overexpression, competitive growth, sirolimus is rapamycin PMID:16415861
- YAP1: overexpression, competitive growth, sirolimus is rapamycin PMID:16415861
- KIN1: reduction of function, systematic mutation set PMID:34663920
- ETT1: overexpression, competitive growth, sirolimus is rapamycin PMID:16415861
- SET1: null, classical genetics, sirolimus is rapamycin PMID:16980427
- MGL2: overexpression, competitive growth, sirolimus is rapamycin PMID:16415861
- CMP2: null, systematic mutation set, sirolimus is rapamycin PMID:21179023
- HEF3: null, classical genetics, sirolimus is rapamycin PMID:22043304
- OSH2: null, classical genetics, slight resistance; sirolimus is rapamycin PMID:19684113
- SYF2: null, systematic mutation set, sirolimus is rapamycin PMID:15883373; unspecified, large-scale survey, sirolimus is rapamycin PMID:23416056
- HSP104: overexpression, competitive growth, sirolimus is rapamycin PMID:16415861
- GYP7: overexpression, classical genetics, slight increase in resistance to rapamycin PMID:38536036
- LHP1: overexpression, competitive growth, sirolimus is rapamycin PMID:16415861; null, classical genetics, slight resistance; sirolimus is rapamycin PMID:19684113
- YRM1: overexpression, competitive growth, sirolimus is rapamycin PMID:16415861
- TAP42: conditional, classical genetics, permissive temperature (24°C), almost complete resistance to rapamycin; semi-dominant for resistance PMID:8756348; conditional, classical genetics, permissive temperature (23°C), weak resistance to rapamycin PMID:12820961
- GAL11: null, classical genetics, strong resistance; sirolimus is rapamycin PMID:19684113
- MED1: null, systematic mutation set, sirolimus is rapamycin PMID:21179023
- VAC14: null, systematic mutation set, sirolimus is rapamycin PMID:21179023
- RPL43A: null, systematic mutation set, sirolimus is rapamycin PMID:15883373
- SYO1: overexpression, competitive growth, sirolimus is rapamycin PMID:16415861
- SPT7: null, systematic mutation set, sirolimus is rapamycin PMID:15883373
- FAP1: overexpression, classical genetics, sirolimus is rapamycin PMID:10998178
- SSN8: null, classical genetics PMID:32160104; null, classical genetics, SD-complete PMID:32160104
- SPT3: null, systematic mutation set, sirolimus is rapamycin PMID:15883373
- DDP1: overexpression, competitive growth, sirolimus is rapamycin PMID:16415861
- AIM44: overexpression, competitive growth, sirolimus is rapamycin PMID:16415861; null, systematic mutation set, sirolimus is rapamycin PMID:21179023
- UBA3: null, systematic mutation set, sirolimus is rapamycin PMID:21179023
- MPP6: null, classical genetics, moderate resistance; sirolimus is rapamycin PMID:19684113
- MAM3: null, classical genetics, moderate resistance; sirolimus is rapamycin PMID:19684113
- IRC14: null, systematic mutation set, sirolimus is rapamycin PMID:15883373
- EBS1: null, classical genetics, sirolimus is rapamycin PMID:16467471
- INH1: null, systematic mutation set, sirolimus is rapamycin PMID:15883373
- MDH2: overexpression, competitive growth, sirolimus is rapamycin PMID:16415861
- MLF3: null, classical genetics, moderate resistance; sirolimus is rapamycin PMID:19684113
- YOR200W: null, systematic mutation set, sirolimus is rapamycin PMID:15883373
- ATG13: null, classical genetics, moderate resistance; sirolimus is rapamycin PMID:19684113
- IDH1: null, classical genetics, sirolimus is rapamycin PMID:19955083
- GCR2: null, systematic mutation set, sirolimus is rapamycin PMID:21179023
- SOD1: null, systematic mutation set, sirolimus is rapamycin PMID:15883373; null, classical genetics PMID:29727620
- RAD6: null, systematic mutation set, sirolimus is rapamycin PMID:15883373
- PNO1: overexpression, competitive growth, sirolimus is rapamycin PMID:16415861
- DSL1: overexpression, competitive growth, sirolimus is rapamycin PMID:16415861
- PLN1: null, systematic mutation set, sirolimus is rapamycin PMID:15883373
- RSC4 (Rsc4p): overexpression, competitive growth, sirolimus is rapamycin PMID:16415861
- YNL040W: null, systematic mutation set, sirolimus is rapamycin PMID:15883373
- MKK1: null, systematic mutation set, sirolimus is rapamycin PMID:21179023
- YCR087C-A: reduction of function, systematic mutation set PMID:34663920
- TSR3: null, systematic mutation set, sirolimus is rapamycin PMID:21179023
- UTP8: overexpression, competitive growth, sirolimus is rapamycin PMID:16415861
- CDC33: overexpression, competitive growth, sirolimus is rapamycin PMID:16415861
- PSP2: null, systematic mutation set, sirolimus is rapamycin PMID:15883373
- BIM1: reduction of function, systematic mutation set PMID:34663920
- CRN1: unspecified, large-scale survey, sirolimus is rapamycin PMID:23416056
- LSM7: null, systematic mutation set, sirolimus is rapamycin PMID:21179023
- EAF1: null, systematic mutation set, sirolimus is rapamycin PMID:21179023
- NOP7: overexpression, competitive growth, sirolimus is rapamycin PMID:16415861
- LOS1: null, systematic mutation set, sirolimus is rapamycin PMID:21179023
- BUD28: null, systematic mutation set, sirolimus is rapamycin PMID:15883373
- SSE2 (adenyl-nucleotide exchange factor SSE2): overexpression, competitive growth, sirolimus is rapamycin PMID:16415861
- LSP1: reduction of function, systematic mutation set PMID:34663920
- POP7: unspecified, large-scale survey, sirolimus is rapamycin PMID:23416056
- FIG4: null, classical genetics, elevated temperature (37°C), increased resistance to rapamycin under moderate heat stress PMID:40741910; null, classical genetics, elevated temperature (37°C), prominent increase in resistance to rapamycin under moderate heat stress PMID:40741910; overexpression, classical genetics, elevated temperature (37°C), increased resistance to rapamycin under moderate heat stress PMID:40741910; 2 more
- TMC1: overexpression, competitive growth, sirolimus is rapamycin PMID:16415861
- LYS12: null, classical genetics, slight resistance; sirolimus is rapamycin PMID:19684113
- SUR1 (mannosylinositol phosphorylceramide synthase catalytic subunit SUR1): null, systematic mutation set, sirolimus is rapamycin PMID:21179023
- ZRC1 (Zn(2+) transporter ZRC1): null, classical genetics, slight resistance; sirolimus is rapamycin PMID:19684113
- AVT4: null, systematic mutation set, sirolimus is rapamycin PMID:15883373; null, classical genetics, slight resistance; sirolimus is rapamycin PMID:19684113
- APN2: overexpression, competitive growth, sirolimus is rapamycin PMID:16415861
- DGK1: null, classical genetics, slight resistance; sirolimus is rapamycin PMID:19684113
- CDC5: overexpression, competitive growth, sirolimus is rapamycin PMID:16415861
- FPK1 (serine/threonine protein kinase FPK1): null, systematic mutation set, sirolimus is rapamycin PMID:15883373
- TMA23: null, systematic mutation set, sirolimus is rapamycin PMID:21179023
- PAR32 (Par32p): null, classical genetics, slight resistance; sirolimus is rapamycin PMID:19684113
- RTT109: overexpression, competitive growth, sirolimus is rapamycin PMID:16415861
- KSP1: null, classical genetics, moderate resistance; sirolimus is rapamycin PMID:19684113; null, classical genetics, sirolimus is rapamycin PMID:22043304
- QNS1: overexpression, competitive growth, sirolimus is rapamycin PMID:16415861
- LPX1: null, classical genetics, slight resistance; sirolimus is rapamycin PMID:19684113
- FAT1: null, systematic mutation set, sirolimus is rapamycin PMID:21179023
- FAR10: null, systematic mutation set, sirolimus is rapamycin PMID:21179023
- PRS3: overexpression, competitive growth, sirolimus is rapamycin PMID:16415861
- POR1: null, classical genetics, sirolimus is rapamycin PMID:19955083
- MSH2: overexpression, competitive growth, sirolimus is rapamycin PMID:16415861
- KAR3: null, systematic mutation set, sirolimus is rapamycin PMID:21179023
- SNF1: reduction of function, systematic mutation set PMID:34663920
- VPH2: null, systematic mutation set, sirolimus is rapamycin PMID:15883373
- YPR039W: null, systematic mutation set, sirolimus is rapamycin PMID:15883373
- YDR222W: overexpression, competitive growth, sirolimus is rapamycin PMID:16415861
- NEM1: overexpression, competitive growth, sirolimus is rapamycin PMID:16415861
- YAP3: overexpression, competitive growth, sirolimus is rapamycin PMID:16415861
- TPS2: null, systematic mutation set, sirolimus is rapamycin PMID:21179023
- HXK1: null, classical genetics, slight resistance; sirolimus is rapamycin PMID:19684113
- MCM4: overexpression, competitive growth, sirolimus is rapamycin PMID:16415861
- CIK1: null, systematic mutation set, sirolimus is rapamycin PMID:21179023
- PDR3: overexpression, competitive growth, sirolimus is rapamycin PMID:16415861
- MSC3: null, systematic mutation set, sirolimus is rapamycin PMID:21179023
- SWD1: null, systematic mutation set, sirolimus is rapamycin PMID:15883373; null, classical genetics, sirolimus is rapamycin PMID:16980427
- ELO3: reduction of function, systematic mutation set PMID:34663920
- RPH1: null, classical genetics, moderate resistance; sirolimus is rapamycin PMID:19684113
- HSL1: null, systematic mutation set, sirolimus is rapamycin PMID:21179023
- PHO84: null, classical genetics, slight resistance; sirolimus is rapamycin PMID:19684113
- RIM13: null, systematic mutation set, sirolimus is rapamycin PMID:21179023
- BRE5: overexpression, competitive growth, sirolimus is rapamycin PMID:16415861
- YDR442W: null, systematic mutation set, sirolimus is rapamycin PMID:15883373
- STM1: overexpression, competitive growth, sirolimus is rapamycin PMID:16415861; overexpression, classical genetics PMID:40315826
- RPS19B: null, systematic mutation set, sirolimus is rapamycin PMID:15883373
- SAP185: null, classical genetics, sirolimus is rapamycin; background W303-1A but SSD1-v1 PMID:19749176
- CSA1: null, systematic mutation set, sirolimus is rapamycin PMID:21179023
- SRB2: null, systematic mutation set, sirolimus is rapamycin PMID:21179023
- URA5: overexpression, competitive growth, sirolimus is rapamycin PMID:16415861
- ALD6: overexpression, competitive growth, sirolimus is rapamycin PMID:16415861
- YIP1: overexpression, competitive growth, sirolimus is rapamycin PMID:16415861
- DSS1: null, systematic mutation set, sirolimus is rapamycin PMID:15883373
- DUR3: null, classical genetics, slight resistance; sirolimus is rapamycin PMID:19684113
- MRPL25: null, systematic mutation set, sirolimus is rapamycin PMID:15883373
- SNU66: null, classical genetics, slight resistance; sirolimus is rapamycin PMID:19684113; null, systematic mutation set, sirolimus is rapamycin PMID:21179023
- CCZ1: null, systematic mutation set, sirolimus is rapamycin PMID:21179023
- YNL235C: null, systematic mutation set, sirolimus is rapamycin PMID:15883373
- ODC2: null, systematic mutation set, sirolimus is rapamycin PMID:15883373
- MET12: null, classical genetics, slight resistance; sirolimus is rapamycin PMID:19684113
- TDA9: null, homozygous diploid, sirolimus is rapamycin PMID:20041210
- MKK2: null, systematic mutation set, sirolimus is rapamycin PMID:21179023
- SSE1: overexpression, competitive growth, sirolimus is rapamycin PMID:16415861
- ATG9: null, classical genetics, sirolimus is rapamycin PMID:23668784
- DOT6: null, classical genetics, moderate resistance; sirolimus is rapamycin PMID:19684113
- DAL81: null, homozygous diploid, mildly resistant to rapamycin relative to wt PMID:35715465
- BUD23: unspecified, large-scale survey, sirolimus is rapamycin PMID:23416056
- PAA1: null, systematic mutation set, sirolimus is rapamycin PMID:15883373
- ULP2: null, classical genetics, low-passage mutant (50 generations) grows better on rapamycin than wild type PMID:30575729
- FBP1: overexpression, competitive growth, sirolimus is rapamycin PMID:16415861
- PET100: null, classical genetics, increased resistance to rapamycin relative to wt PMID:38713053
- RTT106: overexpression, competitive growth, sirolimus is rapamycin PMID:16415861
- LEO1: overexpression, competitive growth, sirolimus is rapamycin PMID:16415861
- RPN4 (stress-regulated transcription factor RPN4): null, systematic mutation set, sirolimus is rapamycin PMID:21179023
- AIR2: overexpression, competitive growth, sirolimus is rapamycin PMID:16415861
- IMA2: overexpression, competitive growth, sirolimus is rapamycin PMID:16415861
- HOG1: null, systematic mutation set, sirolimus is rapamycin PMID:21179023
- SPT8: null, systematic mutation set, sirolimus is rapamycin PMID:15883373
- ACE2: null, systematic mutation set, sirolimus is rapamycin PMID:21179023
- ESC2: null, classical genetics, slight resistance; sirolimus is rapamycin PMID:19684113
- MRP7 (mitochondrial 54S ribosomal protein bL27m MRP7): null, systematic mutation set, sirolimus is rapamycin PMID:15883373
- RAD61: unspecified, large-scale survey, sirolimus is rapamycin PMID:23416056
- RTF1: null, systematic mutation set, sirolimus is rapamycin PMID:15883373
- COQ2: null, systematic mutation set, sirolimus is rapamycin PMID:15883373
- FYV5: null, systematic mutation set, sirolimus is rapamycin PMID:15883373
- BMH1: overexpression, competitive growth, sirolimus is rapamycin PMID:16415861; overexpression, classical genetics, sirolimus is rapamycin PMID:22785534
- VSB1: null, classical genetics, slight resistance; sirolimus is rapamycin PMID:19684113
- MEK1: overexpression, competitive growth, sirolimus is rapamycin PMID:16415861
- RTT103 (Rtt103p): null, systematic mutation set, sirolimus is rapamycin PMID:21179023
- MME1: null, systematic mutation set, sirolimus is rapamycin PMID:15883373
- NSG1: reduction of function, systematic mutation set PMID:34663920
- CDC55: null, classical genetics, confers partial resistance to rapamycin PMID:10329624
- YOL050C: null, systematic mutation set, sirolimus is rapamycin PMID:15883373
- TIF2 (translation initiation factor eIF4A): overexpression, competitive growth, sirolimus is rapamycin PMID:16415861
- RSA3 (Rsa3p): null, systematic mutation set, sirolimus is rapamycin PMID:21179023
- SPG4: null, systematic mutation set, sirolimus is rapamycin PMID:15883373
- IDH2: null, systematic mutation set, sirolimus is rapamycin PMID:15883373; overexpression, competitive growth, sirolimus is rapamycin PMID:16415861; null, classical genetics, sirolimus is rapamycin PMID:19955083
- TGL5: null, classical genetics, slight resistance; sirolimus is rapamycin PMID:19684113
- TIP41: null, classical genetics, partial resistance to sirolimus (rapamycin) PMID:11741537; null, systematic mutation set, sirolimus is rapamycin PMID:15883373; overexpression, competitive growth, sirolimus is rapamycin PMID:16415861; 2 more

Phenotype: resistance to chemicals: increased (sirolimus)
Parent terms: is a resistance to chemicals: increased
